# intestinal pseudo-obstruction

Organism: Drosophila melanogaster
Source: Alliance of Genome Resources disease annotations
Evidence codes: IEA electronic annotation

A colonic disease that is characterized by bowel obstruction resulting from impairment of the muscle contractions that move food through the digestive tract.

Associated genes (5):
- C15 (C15): implicated via orthology, IEA based on Tlx2 (Mmu)
- zip (zipper): implicated via orthology, IEA based on MYH11 (Hsa)
- sty (sprouty): implicated via orthology, IEA based on Spry2 (Mmu)
- Nup35 (Nucleoporin 35kDa): implicated via orthology, IEA based on Nup35 (Mmu)
- Pten (Phosphatase and tensin homolog): implicated via orthology, IEA based on Pten (Mmu)

Further genes annotated to more specific terms (5):
cher Egfr mAChR-A RnrS sqh

Identifier: DOID:0080072
Synonyms: chronic idiopathic intestinal pseudo-obstruction; chronic intestinal pseudo-obstruction; chronic intestinal pseudoobstruction; deficiency of argyrophil myenteric plexus; enteric neuropathy; familial visceral neuropathy, autosomal recessive
Parent terms: is a colonic disease; is a ileus; is a nervous system disease
Child terms with annotated genes: megacystis-microcolon-intestinal hypoperistalsis syndrome (3); mitochondrial DNA depletion syndrome 8A (1); neuronal intestinal dysplasia type A (1); X-linked chronic idiopathic intestinal pseudo-obstruction (1); Familial Visceral Myopathy (3)
